# MP_SHORT_FACE

Organism: Mus musculus
Source: MSigDB 2026.2.Mm, Mammalian Phenotype Ontology

an abnormally decreased height (length) of the face

Members (17):
- Ltbp3 (latent transforming growth factor beta binding protein 3)
- Csgalnact1 (chondroitin sulfate N-acetylgalactosaminyltransferase 1)
- Ankrd11 (ankyrin repeat domain 11)
- Alx1 (ALX homeobox 1)
- Fbxo11 (F-box protein 11)
- Kmt2a (lysine (K)-specific methyltransferase 2A)
- Spred1 (sprouty protein with EVH-1 domain 1, related sequence)
- B3glct (beta-3-glucosyltransferase)
- Nog (noggin)
- Psip1 (PC4 and SFRS1 interacting protein 1)
- Tgif1 (TGFB-induced factor homeobox 1)
- Hcfc1 (host cell factor C1)
- Fgfr2 (fibroblast growth factor receptor 2)
- Ddr2 (discoidin domain receptor family, member 2)
- Gusb (glucuronidase, beta)
- Frem2 (Fras1 related extracellular matrix protein 2)
- Wdr19 (WD repeat domain 19)

Exact source: MP:0030066
